Organism: Mus musculus
Source: Alliance of Genome Resources disease annotations
Evidence codes: IEA electronic annotation

Associated genes (1):
- Jph2 (junctophilin 2): implicated via orthology, IEA based on JPH2 (Hsa)

Disease: hypertrophic cardiomyopathy 17
A familial hypertrophic cardiomyopathy that has material basis in heterozygous mutation in the junctophilin gene (JPH2) on chromosome 20q12.
Identifier: DOID:0110323
Synonyms: cardiomyopathy familial hypertrophic 17; CMH17
Parent terms: is a familial hypertrophic cardiomyopathy
